# NFYA

Organism: Homo sapiens
Source: Enrichr library BioPlex 2017
Set type: proteins that physically interact with the named protein or belong to its complex
Resource: http://bioplex.hms.harvard.edu/

Genes (13):
CHMP4A, EIF4EBP2, FTO, HMGCS1, IRGQ, LASP1, ME1, NFYC, NME2P1, SERPINB1, TES, UAP1, UBE2D2
